Organism: Homo sapiens
Source: GenCC gene-disease validity submissions

Genes (1):
- TOP3A (DNA topoisomerase III alpha): definitive (autosomal recessive, Ambry Genetics); strong (autosomal recessive, Labcorp Genetics (formerly Invitae)) PMID:28966033 PMID:30057030; strong (autosomal recessive, PanelApp Australia) PMID:29290614 PMID:30057030; definitive (autosomal recessive, G2P) PMID:30193137

Disease: microcephaly, growth restriction, and increased sister chromatid exchange 2
Identifier: MONDO:0020628
